ZNF691 (zinc finger protein 691)
Homo sapiens, DoRothEA, low-confidence levels D and E

Confidence scale: A (highest, curated) to E (lowest, predicted from motifs or co-expression)

Confidence E, positive mode of regulation (453):
AAAS, AARS2, ABCC10, ACAD10, ACAD9, ACTMAP, ACY1, ADCK5, ADPRS, AGPAT1, ALKBH1, ALKBH4, ANAPC7, ANKRD13C-DT, AP4B1, APBA3, ARMC7, ATG4C, BBS10, BCDIN3D, BCS1L, BOLA1, BORCS6, BRD8, BSCL2,
BTBD2, C12orf76, C14orf119, C14orf93, C15orf40, C19orf25, C19orf44, C1orf50, C1orf56, C2orf42, C2orf68, C9orf85, CBY1, CCDC121, CCDC127, CCDC142, CCDC154, CCDC22, CCDC61, CCDC71, CCS, CD33, CDC26, CDK10, CDK20,
CDPF1, CEP89, CETN3, CFDP1, CHCHD1, CHCHD4, CHRNB1, CHTF8, CHTOP, CINP, CLBA1, CLK2, CLNS1A, CNPY3, COA4, COG4, COMMD5, COMMD6, COPS5, COPS7B, COQ5, COQ8B, COQ9, CPLANE2, CPOX,
CREB3L4, CRELD1, CRIPT, CRYGS, CWC15, CYB561D1, CZIB, DALRD3, DBF4B, DCP1B, DEF8, DFFB, DMAC2, DNAJB2, DNAJC19, DNAL4, DNASE1, DNASE1L2, DPH5, DPY30, DUT, DYNLL1, DYRK4, EDC3, EHMT2,
EIF2D, ELAC1, ELMOD3, EXOSC1, EXOSC3, EYA3, FAM3A, FAM50B, FARSA, FBF1, FDX2, FIZ1, FOSL2, FRS3, FUZ, GALT, GATD1, GEMIN6, GEMIN7, GEMIN8, GIN1, GMPR2, GNPDA1, GPANK1, HARS2,
HAUS4, HDAC1, HDDC3, HDHD3, HEMK1, HEMK2, HEXD, HEXIM2, HGH1, HIKESHI, HINFP, HMGCL, HOMEZ, HS1BP3, HSCB, HSD17B1, HTRA2, IFT46, IGIP, ING4, INO80E, INTS4, IRF3, ISCA2, JOSD2,
JRK, JRKL, KBTBD6, KDM8, KLC4, KLHDC3, KRABD4, KRT10-AS1, KRTCAP2, KYAT1, L3MBTL2, LAMTOR2, LCMT1, LENG1, LIPT1, LMAN2L, LYG1, LYL1, LYSET, LYSMD1, MAP2K5, MCTS1, MED11, MED18, MED20,
MED7, METAP1D, METTL13, METTL18, METTL23, METTL25B, METTL6, MFAP1, MKKS, MKS1, MPI, MPLKIP, MRFAP1L1, MRM1, MRPL24, MRPL27, MRPL43, MRPL46, MRPL51, MRPL53, MRPS14, MRPS18B, MRPS2, MRPS21, MTERF1,
MTERF3, MTG2, MTHFSD, MTNAP1, MTO1, MTRES1, MTRFR, MYG1, MYPOP, NAGK, NAIF1, NDUFAF1, NDUFV3, NFS1, NFYC, NIT1, NME6, NMNAT1, NOL12, NSMCE1, NSUN5, NUDT2, NUP42, NVL, OGG1,
OMA1, ORAI3, ORC5, OSGEPL1, PAFAH2, PAN2, PARP10, PARS2, PCGF1, PCTP, PDE6D, PDRG1, PEX12, PEX6, PGBD2, PGBD4, PGLS, PIGP, PIGV, PIN4, POLDIP3, POLL, POP5, PP2D1, PPCDC,
PPID, PSPN, PTCD2, PYCR2, PYGO2, RAD52, RAE1, RBM10, RBM14, RBM4B, RCCD1, RECQL5, RER1, REXO4, RFXANK, RGL2, RGS17, RNASEH2C, RNF167, RP9, RPA3, RPAP1, RPP25L, RPUSD3, RWDD3,
SAC3D1, SCNM1, SEMA4F, SENP3, SENP8, SETMAR, SH2B1, SH3BP5L, SHARPIN, SIRT4, SLC23A3, SLC25A20, SLC29A3, SLC46A1, SMARCAL1, SMIM20, SMIM7, SMUG1, SNAPIN, SNRNP35, SNUPN, SPATA33, SPIN2B, SPOUT1, SRSF7,
STYXL1, SUGP1, SUGT1, SWI5, SYS1, TACO1, TADA3, TAF12, TAMM41, TARBP2, TARS2, TBC1D13, TBCK, TCEANC, TCTA, TEFM, TFCP2, THAP3, THAP8, THEM4, THNSL1, THYN1, TIGD1, TIMMDC1, TIPE2,
TJAP1, TLR5, TMCO6, TMEM101, TMEM107, TMEM140, TMEM161A, TMEM177, TMEM186, TMEM187, TMEM216, TMEM218, TMEM254, TMEM260, TMEM42, TMEM60, TMEM69, TMEM79, TMUB2, TRADD, TRAPPC3, TRAPPC4, TRIM68, TRMT10B, TSPAN31,
TTC31, TTC5, TTC9B, TTC9C, TTI1, TTI2, TXNL4B, UCK1, USE1, USP21, USP40, VIPAS39, VPS33A, VPS72, VRK3, WDCP, WDR53, WDR5B, WDR89, XKR8, XRCC1, YAE1, ZBED8, ZBED8L, ZBTB3,
ZC3H10, ZC3HC1, ZCCHC9, ZFHX2, ZFP3, ZFP62, ZFTRAF1, ZFYVE19, ZGLP1, ZKSCAN3, ZKSCAN4, ZKSCAN7, ZNF132, ZNF133, ZNF135, ZNF174, ZNF181, ZNF2, ZNF202, ZNF205, ZNF212, ZNF214, ZNF232, ZNF282, ZNF285,
ZNF30, ZNF311, ZNF319, ZNF32, ZNF320, ZNF341, ZNF408, ZNF425, ZNF438, ZNF443, ZNF444, ZNF485, ZNF502, ZNF512, ZNF524, ZNF526, ZNF547, ZNF561, ZNF572, ZNF576, ZNF582, ZNF585B, ZNF594, ZNF599, ZNF607,
ZNF616, ZNF619, ZNF623, ZNF658, ZNF671, ZNF692, ZNF696, ZNF74, ZNF768, ZNF775, ZNF780A, ZNF780B, ZNF785, ZNF786, ZNF816, ZNF830, ZNF835, ZNF862, ZNF879, ZNHIT1, ZNHIT3, ZSCAN20, ZSCAN22, ZSCAN26, ZSCAN9,
ZSWIM1, ZSWIM3, ZSWIM7
